osteogenesis imperfecta type 4
Xenopus tropicalis, Alliance of Genome Resources disease annotations

An osteogenesis imperfecta that is characterized by bone fragility and normal sclerae and has material basis in dominantly inherited mutations in the COL1A1 gene on chromosome 17q21.33 or the COL1A2 gene on chromosome 7q21.3.

Identifier: DOID:0110340
Synonyms: OI4; OI, type IV; osteogenesis imperfecta type IV; osteogenesis imperfecta with normal sclera; osteogenesis imperfecta with normal sclerae
Parent terms: is a autosomal dominant disease; is a osteogenesis imperfecta
Evidence codes: IEA electronic annotation

Associated genes (2):
- col1a1 (collagen, type I, alpha 1): implicated via orthology, IEA based on COL1A1 (Hsa), Col1a1 (Mmu)
- col1a2 (collagen type I alpha 2): implicated via orthology, IEA based on COL1A2 (Hsa)
